# PMC8217968-JEM 20202592 TableS7.xlsx-Table S7-Negative Selection STAT3 And 20 Genes Displaying HI STAT3

Organism: Homo sapiens
Source: Enrichr library Rummagene transcription factors
Set type: gene sets mined from supplementary tables of open-access papers
Resource: https://rummagene.com/

Genes (22):
- RPSA (ribosomal protein SA)
- IKZF1 (IKAROS family zinc finger 1)
- GATA2 (GATA binding protein 2)
- CTLA4 (cytotoxic T-lymphocyte associated protein 4)
- SERPING1 (serpin family G member 1)
- RANBP2 (RAN binding protein 2)
- KMT2D (lysine methyltransferase 2D)
- TNFAIP3 (TNF alpha induced protein 3)
- PTEN (phosphatase and tensin homolog)
- CHD7 (chromodomain helicase DNA binding protein 7)
- ACTB (actin beta)
- TBK1 (TANK binding kinase 1)
- TBX1 (T-box transcription factor 1)
- NFKB2 (nuclear factor kappa B subunit 2)
- NCSTN (nicastrin)
- CD46 (CD46 molecule)
- STAT3 (signal transducer and activator of transcription 3)
- PSENEN (presenilin enhancer, gamma-secretase subunit)
- NFAT5 (nuclear factor of activated T cells 5)
- BACH2 (BACH transcriptional regulator 2)
- NFKB1 (nuclear factor kappa B subunit 1)
- RPSA2 (ribosomal protein SA 2)

Study: PMC8217968
